# AC009970.1

Organism: Homo sapiens
Source: miEAA, NPInter mature

microRNAs (4):
- hsa-miR-133b
- hsa-miR-302a-3p
- hsa-miR-302b-3p
- hsa-miR-9-5p
